Organism: Homo sapiens
Source: Enrichr library PheWeb 2019
Set type: genes mapped to variants associated with a trait
Resource: http://pheweb.sph.umich.edu/

Genes (17):
- AOC3 (amine oxidase copper containing 3)
- CFAP20DC (CFAP20 domain containing)
- CSMD1 (CUB and Sushi multiple domains 1)
- DSG1 (desmoglein 1)
- ENSG00000273291
- FHIT (fragile histidine triad diadenosine triphosphatase)
- GASK1A (golgi associated kinase 1A)
- GPR158 (G protein-coupled receptor 158)
- LRRFIP1 (LRR binding FLII interacting protein 1)
- LSAMP (limbic system associated membrane protein)
- MUC16 (mucin 16, cell surface associated)
- PPP1R9A (protein phosphatase 1 regulatory subunit 9A)
- RGSL1 (regulator of G protein signaling like 1)
- SHISA9 (shisa family member 9)
- SLC9A9 (solute carrier family 9 member A9)
- SLIT2 (slit guidance ligand 2)
- TUBB2B (tubulin beta 2B class IIb)

Set: Heart failure with preserved EF [Diastolic heart failure]
